Organism: Homo sapiens
Source: DSigDB
Evidence: PubChem bioassay activity

Targets (10):
- DRD1 (dopamine receptor D1): Potency 0.5173 uM
- EHMT2 (euchromatic histone lysine methyltransferase 2): Potency 7.5193 uM
- POLK (DNA polymerase kappa): Potency 0.1259 uM; Potency 0.7943 uM; Potency 1.6834 uM
- ALDH1A1 (aldehyde dehydrogenase 1 family member A1): Potency 2.2387 uM; Potency 8.9125 uM
- FEN1 (flap structure-specific endonuclease 1): Potency 2.9935 uM
- MAPT (microtubule associated protein tau): Potency 2.2387 uM; Potency 15.8489 uM
- MPHOSPH8 (M-phase phosphoprotein 8): Potency 13.3714 uM
- RGS4 (regulator of G protein signaling 4): Potency 6.7016 uM
- CBX1 (chromobox 1): Potency 12.5893 uM
- VDR (vitamin D receptor): Potency 39.8107 uM

Compound: AG 213
